GO term: snoRNA guided rRNA 2'-O-methylation
Species: Aspergillus nidulans FGSC A4
Database: Gene Ontology annotations
Description: The posttranscriptional addition of methyl groups to the 2'-oxygen atom of nucleotide residues in an rRNA molecule during ribosome biogenesis using a snoRNA guide that targets the position of methylation.
Identifier: GO:0000452
Parent terms: is a rRNA 2'-O-methylation
Aspect: biological process
Evidence codes: IEA electronic annotation

Genes annotated directly: involved in, IEA (4):
ANIA_00745, ANIA_01319, nop58, sik1
